Organism: Candida albicans SC5314
Source: Gene Ontology annotations
Aspect: molecular function
Further genes annotated only to more specific terms: 321
Evidence codes: IBA biological aspect of ancestor; IDA direct assay; IEA electronic annotation; IMP mutant phenotype; ISS sequence or structural similarity

Genes annotated directly (5):
- ATO1 (Ato1p): enables, IMP PMID:40899833
- FGR2 (Fgr2p): enables, ISS PMID:19055746
- CAALFM_CR09700WA (uncharacterized protein): enables, ISS PMID:19055746
- CNH1 (Cnh1p): enables, IDA PMID:11932466
- MLT1 (Mlt1p): enables, ISS PMID:11929516

Genes annotated directly: enables, IEA; IBA (4):
CAALFM_C100310WA CAALFM_CR03580CA FCY23 FCY24

Genes annotated directly: enables, IEA (19):
- CAALFM_C110340WA (uncharacterized protein)
- CAALFM_C200550WA (uncharacterized protein)
- CAALFM_C202790CA (uncharacterized protein)
- CAALFM_C303230CA (uncharacterized protein)
- CAALFM_C601780CA (uncharacterized protein)
- CAALFM_C701940CA (pheromone-regulated protein)
- CAALFM_CR00420WA (uncharacterized protein)
- DAL4 (allantoin permease)
- DUR32 (Dur32p)
- DUR35 (Dur35p)
- DUR4 (Dur4p)
- DUR7 (Dur7p)
- FUR4 (uracil permease)
- HNM1 (Hnm1p)
- HNM4 (Hnm4p)
- MUP1 (Mup1p)
- TIM23
- TPO5 (Tpo5p)
- UGA6 (Uga6p)

Genes annotated directly: enables, IBA (52):
CAALFM_C402510WA, CAALFM_CR10770WA, RUT1, CAALFM_C202580WA, NAG3, CAALFM_C703590CA, TPO2, CAALFM_C601400WA, CAALFM_CR01320CA, CAALFM_C301340WA, CAALFM_C306950WA, CAALFM_C305410WA, ARG11, CAALFM_C702000CA, QDR2, CAALFM_C106980CA, TNA1, CAALFM_C704160WA, CAALFM_C109470CA, CAALFM_C303440CA, CAALFM_C202570WA, GIT1, CAALFM_C100830WA, CAALFM_CR01220WA, SEO1,
CAALFM_C603540WA, CAALFM_C106510CA, CAALFM_C601870CA, OAC1, CAALFM_CR09390CA, CAALFM_C200540WA, FLU1, CAALFM_CR02940CA, CAALFM_C305380WA, QDR1, DAL7, CAALFM_CR10640WA, PHO84, CAALFM_C305430WA, HOL4, HOL2, NAG4, HGT19, HXT5, SGE1, CAALFM_C701990CA, CAALFM_CR01340WA, CAALFM_CR06790CA, CAALFM_C110200CA, CAALFM_CR09830WA,
CAALFM_C109210CA, CAALFM_C404230WA

GO term: transmembrane transporter activity
Enables the transfer of a substance, usually a specific substance or a group of related substances, from one side of a membrane to the other.
Identifier: GO:0022857
Parent terms: is a transporter activity
Child terms with annotated genes: amine transmembrane transporter activity (1); water transmembrane transporter activity (1); monoatomic ion transmembrane transporter activity (161); molybdate ion transmembrane transporter activity (1); antimonite transmembrane transporter activity (1); arsenite transmembrane transporter activity (1); nitrate transmembrane transporter activity (2); carbohydrate transmembrane transporter activity (25); polyol transmembrane transporter activity (1); amino acid transmembrane transporter activity (58); polyamine transmembrane transporter activity (6); urea transmembrane transporter activity (5); nucleobase transmembrane transporter activity (6); heme transmembrane transporter activity (2); efflux transmembrane transporter activity (1); iron chelate transmembrane transporter activity (1); organophosphate ester transmembrane transporter activity (25); quaternary ammonium group transmembrane transporter activity (1); alcohol transmembrane transporter activity (2); nucleobase-containing compound transmembrane transporter activity (25); passive transmembrane transporter activity (34); active transmembrane transporter activity (140); macromolecule transmembrane transporter activity (12); oligopeptide transmembrane transporter activity (17); xenobiotic transmembrane transporter activity (39); carboxylic acid transmembrane transporter activity (76); modified amino acid transmembrane transporter activity (3); vitamin transmembrane transporter activity (5); lipid transmembrane transporter activity (3); azole transmembrane transporter activity (7); carbohydrate derivative transmembrane transporter activity (21); sulfur compound transmembrane transporter activity (13); peptide transmembrane transporter activity (1)
